Organism: Homo sapiens
Source: miEAA, GO Annotations indirect mature

microRNAs (13):
- hsa-miR-130b-5p
- hsa-miR-148a-5p
- hsa-miR-26b-5p
- hsa-miR-335-5p
- hsa-miR-4303
- hsa-miR-4753-3p
- hsa-miR-4762-3p
- hsa-miR-4768-5p
- hsa-miR-6809-3p
- hsa-miR-6817-3p
- hsa-miR-6833-3p
- hsa-miR-6873-3p
- hsa-miR-7110-3p

microRNA set: negative regulation of blood vessel remodeling (GO:0060313)
